BISPHENOL A DIGLYCIDYL ETHER
Homo sapiens, DSigDB

Evidence: PubChem bioassay activity

Targets (7):
- ESR1 (estrogen receptor 1): Potency 31.6228 uM
- MAPT (microtubule associated protein tau): Potency 5.6234 uM
- CYP19A1 (cytochrome P450 family 19 subfamily A member 1)
- TDP1 (tyrosyl-DNA phosphodiesterase 1): Potency 6.5131 uM; Potency 16.3601 uM; Potency 18.3564 uM
- HSPB1 (heat shock protein family B (small) member 1): Ratio Potency (uM) 57.0974 uM
- NFE2L2 (NFE2 like bZIP transcription factor 2): Potency 61.1306 uM; Potency 66.8242 uM
- NR3C1 (nuclear receptor subfamily 3 group C member 1): Potency 48.9722 uM
